Organism: Homo sapiens
Source: Enrichr library Azimuth 2023
Set type: marker genes of a cell type
Resource: https://azimuth.hubmapconsortium.org/

Genes (9):
- AURKA (aurora kinase A)
- AURKB (aurora kinase B)
- CKAP2L (cytoskeleton associated protein 2L)
- CSF1R (colony stimulating factor 1 receptor)
- KIF14 (kinesin family member 14)
- KIF15 (kinesin family member 15)
- KPNA2 (karyopherin subunit alpha 2)
- MMP9 (matrix metallopeptidase 9)
- POLQ (DNA polymerase theta)

Set: Tonsil-L1-Cycling Myeloid
